Organism: Homo sapiens
Source: MSigDB 2026.2.Hs, GO biological process

Members (374):
ABI2, ABITRAM, ABL1, ABL2, ABRACL, ACTA2, ACTG1, ACTN2, ADCY10, ADD1, ADD2, ADD3, ADORA1, ADRB2, AKAP13, AKAP9, ALMS1, ALOX15, AMOT, ANK2, AP1AR, APOA1, ARAP1, ARAP2, ARAP3,
ARF1, ARF6, ARFGEF1, ARFIP1, ARFIP2, ARHGAP17, ARHGAP18, ARHGAP28, ARHGAP35, ARHGAP40, ARHGAP44, ARHGAP6, ARHGEF10, ARHGEF10L, ARHGEF15, ARHGEF16, ARHGEF18, ARHGEF19, ARHGEF26, ARHGEF5, ARPC5, ARPC5L, ARPIN, ASAP3, ASB2,
ATP1A2, ATP2A1, ATP2A2, AVIL, BAG4, BAIAP2, BAIAP2L1, BAIAP2L2, BCAS3, BIN1, BMP10, BRK1, BST1, BST2, C15orf62, C9orf72, CACNA1C, CAMK2D, CAPG, CAPN10, CAPZA1, CAPZA2, CAPZA3, CAPZB, CARMIL1,
CARMIL2, CARMIL3, CAV1, CAV3, CCDC88A, CCL11, CCL21, CCL24, CCL26, CCN2, CCR7, CD47, CDC42, CDC42EP1, CDC42EP2, CDC42EP3, CDC42EP4, CDC42EP5, CDK10, CDK5R1, CELSR1, CFL1, CFL2, CGNL1, CIT,
CLASP1, CLASP2, CNN2, CORO1A, CORO1B, CORO2B, COTL1, CRACD, CRK, CSF1R, CSF3, CSRP3, CTNNA2, CTNNA3, CTTN, CX3CL1, CXCL12, CYFIP1, CYFIP2, CYRIA, CYRIB, DAAM2, DAPK3, DIXDC1, DLC1,
DLG1, DMTN, DNAI3, DSC2, DSG2, DSP, DVL2, DVL3, ECT2, EDN1, EFNA5, EPHA1, EPHA3, EPS8, ESAM, EVL, F11R, F2RL1, FAM107A, FCHSD1, FCHSD2, FER, FERMT2, FGF13, FHOD1,
FHOD3, FLII, FLNA, FNBP1, FNBP1L, FSCN1, FZD10, GATA4, GBA2, GJA5, GMFB, GMFG, GPM6B, GPR65, GRHL3, GSN, HAX1, HCK, HCLS1, HCN4, HIP1R, HRAS, HRG, INPP5K, INPPL1,
IQGAP1, IQGAP2, ITGB1BP1, ITGB3, JUP, KANK1, KANK2, KANK3, KANK4, KCNJ2, LATS1, LIMA1, LIMCH1, LIMK1, LMOD1, LMOD2, LMOD3, LPAR1, LRP1, MIR1-1, MIR138-1, MIR149, MIR20A, MIR21, MIR214,
MIR335, MIR448, MLST8, MTOR, MTPN, MTSS1, MYADM, MYBPC3, MYH7B, MYH9, MYLK2, MYLK3, MYO3A, MYO3B, MYOC, NAA20, NAA80, NCK1, NCK2, NCKAP1, NCKAP1L, NEB, NEDD9, NF2, NGEF,
NRP1, OAZ3, ODAM, OR2A4, PAK1, PAK2, PAK3, PDE4B, PDE4D, PDGFA, PDGFRA, PDGFRB, PDPN, PDXP, PEAK3, PFN1, PFN2, PFN3, PHLDB2, PICK1, PIK3CA, PIK3R1, PKP2, PLEK, PLEKHG2,
PLEKHH2, PLN, PPFIA1, PPM1E, PPM1F, PREX1, PRKCD, PRKCE, PRKD1, PRKN, PROX1, PTGER4, PTK2B, PXN, PYCARD, RAB40B, RAC1, RAC2, RAC3, RALA, RANGRF, RAPGEF3, RASA1, RDX, RGCC,
RGS4, RHOA, RHOBTB1, RHOBTB2, RHOC, RHOD, RHOF, RHOG, RHOQ, RHPN1, RHPN2, RHPN2P1, RICTOR, RND1, RND2, RND3, RNH1, ROCK1, ROCK2, RYR2, S100A10, S1PR1, SCIN, SCN5A, SDC4,
SEMA5A, SERPINF2, SFRP1, SH3BP1, SH3PXD2B, SHANK1, SHANK3, SIGLEC15, SLC4A2, SLC9A1, SLIT2, SMAD3, SMAD4, SMIM22, SNX9, SORBS3, SRI, SSH1, SSH2, SSH3, STAU2, STC1, SUMO1, SVIL, SWAP70,
SYNPO, SYNPO2, SYNPO2L, TAC1, TACR1, TACSTD2, TAOK1, TAOK2, TENM1, TESK1, TGFB2, TGFB3, TGFBR1, TJP1, TMEFF2, TMOD1, TMOD2, TMOD3, TMOD4, TMSB4X, TMSB4Y, TNNC1, TPM1, TRIOBP, TRIP10,
TRPM2, TRPM4, TSC1, TWF1, TWF2, VASP, VIL1, VILL, WAS, WASF1, WASF2, WASF3, WASH3P, WASH6P, WASHC1, WASHC2A, WASHC2C, WASHC3, WASHC4, WASHC5, WDR1, WHAMM, WNT4, XIRP2

Gene set: GOBP_REGULATION_OF_ACTIN_FILAMENT_BASED_PROCESS
regulation of actin filament-based process
Exact source: GO:0032970
